Organism: Xenopus laevis
Source: Alliance of Genome Resources disease annotations
Evidence codes: IEA electronic annotation

Associated genes (2):
- cxcl8a.L (C-X-C motif chemokine ligand 8a gene 1 L homeolog): marker via orthology, IEA based on CXCL8 (Hsa)
- cxcl8a.S (C-X-C motif chemokine ligand 8a gene 1 S homeolog): marker via orthology, IEA based on CXCL8 (Hsa)

Further genes annotated to more specific terms (11):
- f2.L (coagulation factor II, thrombin L homeolog)
- vim.S (vimentin S homeolog)
- hspa4.L (heat shock protein family A (Hsp70) member 4 L homeolog)
- chrm2.S (cholinergic receptor, muscarinic 2 S homeolog)
- chrm2.L (cholinergic receptor, muscarinic 2 L homeolog)
- vim.2.L (vimentin, gene 2 L homeolog)
- soat1.S (sterol O-acyltransferase 1 S homeolog)
- hspa4.S (heat shock protein family A (Hsp70) member 4 S homeolog)
- f2.S (coagulation factor II, thrombin S homeolog)
- vim.L (vimentin L homeolog)
- soat1.L (sterol O-acyltransferase 1 L homeolog)

Disease: trypanosomiasis
A parasitic protozoa infectious disease that involves infection caused by parasitic protozoan of the genus Trypanosoma in animals and humans.
Identifier: DOID:10113
Synonyms: Trypanosomiases
Parent terms: is a parasitic protozoa infectious disease; is a Euglenozoa Infections
Child terms with annotated genes: Chagas disease (11)
